Organism: Sus scrofa
Source: Gene Ontology annotations
Aspect: molecular function
Evidence codes: IBA biological aspect of ancestor; IEA electronic annotation; ISS sequence or structural similarity

Genes annotated directly (4):
- NEU3 (neuraminidase 3): enables, IEA; IBA
- NEU2 (neuraminidase 2): enables, IEA; IBA
- NEU4 (neuraminidase 4): enables, IEA; IBA
- NEU1 (neuraminidase 1): enables, IEA; ISS; IBA

GO term: exo-alpha-sialidase activity
Catalysis of the hydrolysis of alpha-(2->3)-, alpha-(2->6)-, alpha-(2->8)-glycosidic linkages of terminal sialic residues in oligosaccharides, glycoproteins, glycolipids, colominic acid and synthetic substrates.
Identifier: GO:0004308
Parent terms: is a alpha-sialidase activity
